InterPro Predicted Protein Domain Annotations
Organism: Homo sapiens
Source: Harmonizome
Protein domains predicted for gene products based on sequence similarity to known domain signatures

## Fibroblast growth factor 3
Genes: FGF3

## Lipase maturation factor
Genes: LMF1, LMF2

## CD3 signalling complex delta subunit
Genes: CD3D

## 40S ribosomal protein SA
Genes: RPSA

## Autophagy-related protein 9
Genes: ATG9A, ATG9B

## Signal transducer and activation of transcription 2, C-terminal
Genes: STAT2

## Colon cancer-associated Mic1-like
Genes: RMC1

## Actin-related protein T1
Genes: ACTRT1

## Cobalamin (vitamin B12)-dependent enzyme, catalytic subdomain
Genes: MMUT

## Transcription initiation factor IIA, gamma subunit, C-terminal
Genes: GTF2A2

## Kelch repeat and BTB domain-containing protein 8
Genes: KBTBD8

## Methyl-CpG binding protein MeCP2
Genes: MECP2

## Anticodon-binding domain
Genes: LSM12

## DNA topoisomerase I, catalytic core, eukaryotic-type
Genes: TOP1, TOP1MT

## DNA mismatch repair MutS
Genes: MSH2

## Ribosomal protein S6
Genes: MRPS6

## Ribosomal protein L6, conserved site-2
Genes: RPL9

## tRNA dimethylallyltransferase
Genes: TRIT1

## Ku70/Ku80 beta-barrel domain
Genes: XRCC5, XRCC6

## Placenta-expressed transcript 1
Genes: PLET1

## DNA mismatch repair, conserved site
Genes: MLH1, MLH3, PMS1, PMS2, SLC25A42

## SART-1 protein
Genes: SART1

## GPI-GlcNAc transferase complex, PIG-H component, conserved domain
Genes: PIGH

## Ribosomal protein L35Ae, conserved site
Genes: RPL35A

## Eukaryotic translation initiation factor 3 subunit E
Genes: EIF3E

## Fringe-like
Genes: B3GLCT, C1GALT1, LFNG, MFNG, RFNG

## Adenosine/AMP deaminase domain
Genes: ADA, MAPDA, AMPD1, AMPD2, AMPD3, ADA2

## Ribosomal protein S4e
Genes: RPS4X, RPS4Y1, RPS4Y2

## Ribosomal protein L41
Genes: RPL41

## I-BAR domain containing protein IRTKS
Genes: BAIAP2L1

